Carboxypeptidase B1 (CPB1)
Therapeutic Target Database, patented-recorded target

Gene: CPB1
Synonyms: Pancreas-specific protein; PASP; Carboxypeptidase B; CPB
Class: Peptidase
EC number: EC 3.4.17.2
Function: A carboxypeptidase that preferentially acts upon basic amino acids, such as arginine and lysine. Responsible for rapidly metabolizing the C5a protein into C5a des-Arg, with one less amino acid.

Drugs by highest clinical status
Patented: US8710232, 8 (inhibitor); US8710232, 1 (inhibitor); US8710232, 7 (inhibitor)
Investigative: PMID19954973C4 (inhibitor); PMID14640538C3 (inhibitor)
